Organism: Canis lupus familiaris
Source: Gene Ontology annotations
Aspect: biological process
Evidence codes: IBA biological aspect of ancestor; IEA electronic annotation; ISS sequence or structural similarity

Genes annotated directly (3):
- SLC39A7 (solute carrier family 39 member 7): involved in, IBA; IEA; ISS
- SLC30A5 (solute carrier family 30 member 5): involved in, IEA; IBA
- SLC30A7 (solute carrier family 30 member 7): involved in, IEA; IBA

Genes annotated directly: involved in, IEA (14):
- MT1E (metallothionein 1E)
- A0A8I3MGP6
- TMC6 (transmembrane channel like 6)
- TMEM163 (transmembrane protein 163)
- SLC30A8 (solute carrier family 30 member 8)
- SLC39A8 (solute carrier family 39 member 8)
- SLC1A1 (solute carrier family 1 member 1)
- MCOLN1 (mucolipin TRP cation channel 1)
- MT2A (metallothionein 1H)
- SLC39A4 (solute carrier family 39 member 4)
- TMC8 (transmembrane channel like 8)
- ATP13A2 (ATPase cation transporting 13A2)
- ZNG1 (Zn regulated GTPase metalloprotein activator 1)
- SLC39A6 (solute carrier family 39 member 6)

Genes annotated directly: involved in, IBA; IEA (9):
- MT-III (transcription initiation factor TFIID subunit 4)
- MT4 (metallothionein 4)
- SLC39A13 (solute carrier family 39 member 13)
- A0A8I3NGB2
- SLC30A9 (solute carrier family 30 member 9)
- SLC30A10 (solute carrier family 30 member 10)
- LOC119877135 (metallothionein-2-like)
- SLC30A1 (solute carrier family 30 member 1)
- A0A8I3NL40

GO term: intracellular zinc ion homeostasis
A homeostatic process involved in the maintenance of a steady state level of zinc ions within a cell.
Identifier: GO:0006882
Synonyms: cellular zinc ion homeostasis
Parent terms: is a intracellular monoatomic cation homeostasis; is a inorganic ion homeostasis
